# methyltransferase cap1 activity

Organism: Caenorhabditis elegans
Source: Gene Ontology annotations
Aspect: molecular function
Evidence codes: IBA biological aspect of ancestor; IEA electronic annotation; ISS sequence or structural similarity

Catalysis of the reaction: a 5'-end (N(7)-methyl 5'-triphosphoguanosine)-ribonucleoside in mRNA or snRNA + S-adenosyl-L-methionine = a 5'-end (N(7)-methyl 5'-triphosphoguanosine)-(2'-O-methyl-ribonucleoside) in mRNA or snRNA + S-adenosyl-L-homocysteine + H+. This activity catalyzes the methylation of the ribose on the first transcribed nucleotide of mRNAs and snRNAs.

Genes annotated directly (2):
- cmtr-1 (Cap-specific mRNA (nucleoside-2'-O-)-methyltransferase 1): enables, IEA; ISS; IBA
- cmtr-2 (Cap-specific mRNA (nucleoside-2'-O-)-methyltransferase 2): enables, IBA

Identifier: GO:0004483
Parent terms: is a O-methyltransferase activity; is a RNA methyltransferase activity
